Organism: Homo sapiens
Source: miEAA, NPInter mature

microRNAs (4):
hsa-miR-381-3p hsa-miR-186-3p hsa-miR-4644 hsa-miR-300

microRNA set: NONHSAG025811
